pravastatin
Homo sapiens, Harmonizome dataset GAD Gene-Disease Associations

A carboxylic ester resulting from the formal condensation of (S)-2-methylbutyric acid with the hydroxy group adjacent to the ring junction of (3R,5R)-7-[(1S,2S,6S,8S,8aR)-6,8-dihydroxy-2-methyl-1,2,6,7,8,8a-hexahydronaphthalen-1-yl]-3,5-dihydroxyheptanoic acid. Derived from microbial transformation of mevastatin, pravastatin is a reversible inhibitor of 3-hydroxy-3-methylglutaryl-coenzyme A (HMG-CoA). The sodium salt is used for lowering cholesterol and preventing cardiovascular disease. It is one of the lower potency statins, but has the advantage of fewer side effects compared with lovastatin and simvastatin. (Chemical Entities of Biological Interest Ontology, CHEBI_63618)

Set type: disease
Association: gene-disease associations curated from genetic association studies
Measurement: genetic association by data aggregation from genome-wide association and other genetic association studies

Genes (2):
- SLCO1B1 (solute carrier organic anion transporter family member 1B1)
- ABCC2 (ATP binding cassette subfamily C member 2)
